Gene list: PMC2607021__F4
Species: Homo sapiens
Database: Harmonizome dataset PFOCR Pathway Figure Associations 2023
Description: Genome-Wide Association Study Identifies Novel and Functionally Related Susceptibility Loci for Kawasaki Disease (Pathway Figure Optical Character Recognition, )
Study: PMC2607021
Link: https://pfocr.wikipathways.org/figures/PMC2607021__F4.html
Set type: pathway

Genes (11):
- CAMK1 (calcium/calmodulin dependent protein kinase I)
- FGF10 (fibroblast growth factor 10)
- HDAC4 (histone deacetylase 4)
- LNX1 (ligand of numb-protein X 1)
- CAMK4 (calcium/calmodulin dependent protein kinase IV)
- NUMB (NUMB endocytic adaptor protein)
- LNX2 (ligand of numb-protein X 2)
- ZFHX3 (zinc finger homeobox 3)
- CSMD1 (CUB and Sushi multiple domains 1)
- CAMK2D (calcium/calmodulin dependent protein kinase II delta)
- NUMBL (NUMB like endocytic adaptor protein)
